Organism: Bos taurus
Source: Gene Ontology annotations
Aspect: biological process
Evidence codes: IBA biological aspect of ancestor; IEA electronic annotation

Genes annotated directly (2):
- CEL (carboxyl ester lipase): involved in, IBA
- A0AAF6YHR7: involved in, IEA

GO term: pancreatic juice secretion
The regulated release of pancreatic juice by the exocrine pancreas into the upper part of the intestine. Pancreatic juice is slightly alkaline and contains numerous enzymes and inactive enzyme precursors including alpha-amylase, chymotrypsinogen, lipase, procarboxypeptidase, proelastase, prophospholipase A2, ribonuclease, and trypsinogen. Its high concentration of bicarbonate ions helps to neutralize the acid from the stomach.
Identifier: GO:0030157
Parent terms: is a body fluid secretion; is a digestive system process; is a secretion by tissue
